Organism: Homo sapiens
Source: Enrichr library Rummagene transcription factors
Set type: gene sets mined from supplementary tables of open-access papers
Resource: https://rummagene.com/

Genes (661):
ABCA8, ABCD3, ABHD12B, ABTB3, ACBD3, ACTL7B, ACVR2A, ACYP2, ADCY10, ADCY2, ADCY7, ADD3, ADGRL2, ADPRHL1, ADRA1B, AEBP2, AGAP1, AGFG1, AHCY, AHR, AKAP10, ALDH3A1, ALG14, AMIGO2, AMN,
AMPD3, ANAPC1, ANGPT1, ANKDD1A, ANKRD33, ANO1, ANXA2, ANXA2P2, AP3S2, API5, APIP, APLP2, APOD, AQR, ARHGAP10, ARID1B, ARL14, ARL8B, ARMC9, ARRDC3, ARSB, ASAH2, ASB13, ATG5, ATL2,
ATOX1, ATP11B, ATP23, ATP5MJ, ATP6V1E2, ATXN7L1, AUH, B3GLCT, B4GALNT4, BARX1, BARX2, BATF3, BBS10, BCL2L10, BDH1, BET1, BIRC3, BMAL1, BMF, BMPER, BTG1, CAB39L, CACNA1E, CACNB2, CACNB3,
CACNG4, CALD1, CAMK2N1, CAMTA1, CARMIL1, CASP12, CASP3, CBLB, CBX8, CCDC12, CCDC28A, CCDC34, CCDC89, CCDC90B, CCDC91, CCND1, CCR7, CD34, CD47, CD9, CD96, CDC42EP3, CDH11, CDH17, CDH5,
CDKL4, CEBPE, CEP164, CFAP184, CFAP20, CGNL1, CH25H, CHCHD6, CHMP6, CHN1, CHRNB3, CHST15, CLDN23, CLEC12A, CLVS2, CLXN, CMIP, CNEP1R1, CNTN3, COL11A2, COL12A1, COL14A1, COL3A1, COL6A2, COL6A3,
COLEC11, COPG1, COPRS, COPS8, COPS9, CORO2B, CPD, CPEB2, CPT2, CREB1, CRYL1, CSNK1G3, CTDP1, CTLA4, CTNNA1, CTPS1, CUX1, CUX2, CXCL12, CXXC5, CYP26B1, DAAM1, DAD1, DCAF5, DCUN1D5,
DDB2, DDIT4, DDX6, DEFB136, DEPDC7, DHCR7, DHRS3, DICER1, DLEU7, DLGAP2, DLX3, DNAJC6, DNMT1, DPEP1, DTWD2, DUSP23, DUSP6, DYM, DYRK2, E2F6, EAPP, EDNRA, EED, EFR3A, EHBP1,
EIF2AK4, EIF2B2, ELN, EMILIN1, EML1, EML5, ENC1, EOMES, EPCAM, EPHA4, ERC2, ERGIC1, ESM1, ETAA1, ETV1, ETV5, EXT1, FAM187B, FAM20C, FAM216B, FAM222A, FAM76B, FAT3, FBN1, FBXL7,
FBXO25, FBXO31, FEM1B, FEM1C, FGD4, FGF1, FGF10, FGFBP1, FGFR2, FHIP2A, FJX1, FOXD1, FOXL1, FOXN3, FOXP1, FRMD6, FZD6, G2E3, GALNT18, GALNT5, GDAP2, GDF6, GLI2, GLRX3, GLYAT,
GNL1, GOLGA3, GORAB, GPR156, GPX7, GRIK4, GSDMC, GSE1, GTF2I, GUCA2B, GUCY1B1, HAND2, HELT, HERC1, HEXB, HEY2, HGF, HHIPL2, HIF1A, HIVEP1, HMCN1, HNRNPA3, HNRNPLL, HOXA3, HOXD13,
HOXD3, HRH3, HS3ST3A1, HS6ST1, HUS1, HYCC1, IBTK, ID2, ID4, IFNGR2, IGFBP1, IGSF11, IGSF21, IL12A, IL1R1, IL1R2, IL20RB, IL21, IL22, IL6, IRF2BP2, IRF8, IRS1, IRS2, IRX6,
ISL1, ITGA6, ITGBL1, ITPR3, ITPRID2, JADE1, JAKMIP3, JARID2, JCAD, JUNB, KATNAL1, KBTBD8, KCND2, KCNMA1, KCNMB2, KCNQ5, KCTD12, KCTD6, KIAA2013, KIF18A, KIT, KITLG, KL, KLF6, KLHL1,
KLHL31, KRT23, KRT80, KRT81, LARP4B, LCLAT1, LDOC1, LGALS3, LGALS3BP, LGALSL, LGI1, LPP, LRCH1, LRRFIP1, LSM14A, LUZP2, LY6H, MACF1, MACROH2A1, MAL, MAP10, MAP1B, MAP3K4, MAPK1, MARCKS,
MATN1, MBL2, MBNL1, MC4R, MED13L, MEDAG, MEF2A, METTL17, MEX3B, MGAT5, MGST2, MICAL3, MICALL2, MITF, MLC1, MMP17, MOXD1, MPHOSPH9, MREG, MRPL33, MSX1, MTCH2, MTERF1, MTHFS, MTPAP,
MUC5B, MYL9, MYMK, MYO1B, MYO3B, MYSM1, N4BP1, NAV1, NCMAP, NDRG1, NECTIN1, NEDD9, NEGR1, NF1, NKX3-2, NMBR, NOCT, NPAS2, NR2E1, NR5A2, NT5E, NUDT4, NUFIP1, NUP205, NXPH3,
OLA1, OSGIN1, OSR1, OTUD7A, P2RY2, PARD3, PARD3B, PAX3, PCBP1, PCDH7, PCSK1, PDE3A, PDGFC, PDGFRA, PDZRN3, PEX2, PGRMC2, PGS1, PHLDA1, PI16, PIAS1, PIK3R1, PKN2, PLEKHF2, PLEKHG3,
PLEKHH2, PLET1, PLK2, PLPP3, PLXNA4, PLXNC1, PNMA2, PNRC1, POLD3, POM121L2, POSTN, POU5F1, POU5F1B, PPFIBP1, PPM1A, PPP1CB, PPP3CA, PRDM1, PRDM6, PRIM2, PRKCA, PRMT8, PROC, PRP4K, PRPS1L1,
PRR16, PRRT1, PSEN2, PSMD12, PSMD7, PTBP2, PTMA, PTPN20, PWWP2B, PYROXD2, QSOX1, QTMAN, RAB20, RAB2A, RAB38, RAD18, RAI14, RAMAC, RAMACL, RAP1B, RAP1BL, RASEF, RBM24, RBM43, RBPJ,
RCSD1, RDX, RET, RFC3, RGMB, RMDN2, RNLS, RPAP3, RPE65, RPP40, RPTOR, RSPO3, RTN3, RYBP, S100A6, S1PR1, SACK1B, SALL3, SAP18, SASH1, SBF2, SCARB1, SCG2, SCGB1A1, SCML4,
SCN9A, SDC2, SDC3, SEC16B, SELPLG, SEMA4B, SEMA5A, SERP2, SFRP1, SH2B1, SH3RF3, SHQ1, SIM2, SIPA1L2, SIX1, SIX2, SLC12A8, SLC16A7, SLC1A4, SLC22A14, SLC25A1, SLC30A5, SLC38A4, SLC38A9, SLC39A10,
SLC39A11, SLC44A3, SLC5A11, SLF2, SLIT1, SLIT2, SLITRK6, SMAD3, SMAD6, SMPD1, SMYD3, SNCAIP, SNED1, SNX4, SOCS5, SOD2, SOD3, SOWAHA, SOX1, SOX11, SOX17, SOX21, SOX9, SPACA1, SPATA13,
SPCS3, SPNS1, SPOPL, SPP1, SPRY2, SPRY4, SRBD1, SRSF3, SSR1, STEEP1, STMN2, STOX2, SUSD6, SYS1, SYT8, TAB2, TAC4, TACC1, TANC2, TANK, TARS1, TBC1D19, TBC1D21, TBX18, TBX2,
TCF7L2, TCHHL1, TEAD1, TECTB, TEKT3, TENM2, TENT5A, TESC, TGFBR2, TGM3, THBS1, TIAM2, TIPE1, TJP1, TM4SF4, TMEM154, TMEM167A, TMEM170B, TMEM178A, TMEM200A, TMEM233, TMEM260, TMEM33, TMEM68, TMPO,
TMPRSS5, TMTC4, TNK2, TNKS, TNPO1, TNS3, TOB2, TOMM20, TOX3, TPRG1, TRAPPC3, TRIB2, TRIL, TRIM2, TRIM27, TRIM31, TRIM41, TRIM62, TRIM66, TRIML1, TRIO, TRPC6, TRPS1, TSC22D2, TSKS,
TSPYL5, TTC32, TTLL7, TWIST2, TXN2, TYW2, UBASH3B, UBE2E3, UBL4B, UCHL5, UGP2, UGT8, UPK2, USO1, USP12, USP3, USP30, VAMP4, VEGFC, VEPH1, VMA22, VPS13B, VWA8, WASHC3, WDR75,
WNT2B, WNT4, WNT5A, WSB1, XPO6, XPR1, XRN1, XYLT1, YIPF5, YTHDF3, YWHAG, YWHAZ, ZC3H12C, ZC3HC1, ZDHHC21, ZFAT, ZFHX3, ZFP36L2, ZFP41, ZFP42, ZFPM2, ZHX2, ZMAT4, ZNF281, ZNF366,
ZNF469, ZNF503, ZNF507, ZNF516, ZNF608, ZNF672, ZNF703, ZNF706, ZPLD1, ZSCAN2, ZSWIM6

Gene set: PMC9996951-40659 2023 417 MOESM3 ESM.xlsx-Osteo Vs MSC Array2 Hypo Er txt-Downstream NAME MSC
Study: PMC9996951
